Organism: Canis lupus familiaris
Source: Gene Ontology annotations
Aspect: cellular component
Evidence codes: IEA electronic annotation; ISS sequence or structural similarity

Genes annotated directly (4):
- EPRS1 (glutamyl-prolyl-tRNA synthetase 1): part of, IEA
- GAPDH (glyceraldehyde-3-phosphate dehydrogenase): part of, ISS
- RPL13A (ribosomal protein L13a): part of, IEA; ISS
- SYNCRIP (synaptotagmin binding cytoplasmic RNA interacting protein): part of, IEA

GO term: GAIT complex
A protein complex which mediates interferon-gamma-induced transcript-selective translation inhibition in inflammation processes. The complex binds to stem loop-containing GAIT elements in the 3'-UTR of diverse inflammatory mRNAs and suppresses their translation by blocking the recruitment of the 43S ribosomal complex to m7G cap-bound eIF4G. In humans it includes RPL13A, EPRS, SYNCRIP and GAPDH; mouse complexes lack SYNCRIP.
Identifier: GO:0097452
Synonyms: gamma interferon-activated inhibitor of translation complex; IFN-gamma-activated inhibitor of translation complex
Parent terms: is a protein-containing complex
